Organism: Homo sapiens
Source: Orphanet rare diseases and associated genes

Associated genes (1):
- LRP5 (LDL receptor related protein 5): disease-causing germline mutation(s) (gain of function), PMID:21600326 PMID:12579474

Disease: Autosomal dominant osteopetrosis type 1
A rare sclerosing bone disorder characterized by skeletal densification that predominantly involves the cranial vault.
Identifier: ORPHA:2783
Parent terms: is a Osteopetrosis and related disorders
